Disease: Clark-Baraitser syndrome
Species: Drosophila melanogaster
Database: Alliance of Genome Resources disease annotations
Description: An autosomal dominant intellectual developmental disorder that has material basis in heterozygous mutation in the TRIP12 gene on chromosome 2q36.
Identifier: DOID:0080234
Synonyms: autosomal dominant intellectual disability 49; autosomal dominant mental retardation 49; Baraitser Syndrome; CLABARS; MRD49
Parent terms: is a autosomal dominant intellectual developmental disorder; is a hydrocephalus; is a syndrome; is a Facies; is a Growth Disorders; is a obesity
Evidence codes: IEA electronic annotation

Associated genes (1):
- ctrip (circadian trip): implicated via orthology, IEA based on TRIP12 (Hsa)
